Structure: parallel fiber
Species: Danio rerio
Database: Alliance of Genome Resources curated wild-type expression
Description: Portion of tissue that consists of axons of cerebellar granule cells that synapse onto Purkinje cell dendrites.
Identifier: ZFA:0001713
Synonyms: parallel fibers
Parent terms: is a anatomical entity; is a portion of tissue; part of molecular layer corpus cerebelli; part of molecular layer valvula cerebelli
Aspect: zebrafish anatomy

Genes expressed here (1):
- inaa (internexin neuronal intermediate filament protein, alpha a): (Adult, immunohistochemistry) PMID:30387501
